GO term: L-lysine:L-arginine antiporter activity
Species: Danio rerio
Database: Gene Ontology annotations
Description: Enables the transfer of a solute or solutes from one side of a membrane to the other according to the reaction: L-lysine(out) + L-arginine(in) = L-lysine(in) + L-arginine(out).
Identifier: GO:0106439
Parent terms: is a L-lysine transmembrane transporter activity; is a antiporter activity; is a L-arginine transmembrane transporter activity
Aspect: molecular function
Evidence codes: ISS sequence or structural similarity

Genes annotated directly (1):
- slc7a6 (solute carrier family 7 member 6): enables, ISS
